GO term: luteinizing hormone signaling pathway
Species: Canis lupus familiaris
Database: Gene Ontology annotations
Description: A G protein-coupled receptor signaling pathway initiated by luteinizing hormone binding to its receptor on the surface of a target cell, and ending with the regulation of a downstream cellular process.
Identifier: GO:0042700
Synonyms: luteinizing hormone signalling pathway
Parent terms: is a G protein-coupled receptor signaling pathway
Aspect: biological process
Evidence codes: IBA biological aspect of ancestor; IEA electronic annotation

Genes annotated directly (2):
- LHB (luteinizing hormone subunit beta): involved in, IBA
- LHCGR (luteinizing hormone/choriogonadotropin receptor): involved in, IBA; IEA
